Organism: Homo sapiens
Source: Rat Genome Database disease ontology annotations
Evidence codes: IAGP association of genotype and phenotype

Genes annotated directly (4):
- IL1A (interleukin 1 alpha): IAGP PMID:8162643
- HLA-DQB1 (major histocompatibility complex, class II, DQ beta 1): susceptibility, IAGP PMID:1625093
- ICAM1 (intercellular adhesion molecule 1): IAGP PMID:20445114
- CTLA4 (cytotoxic T-lymphocyte associated protein 4): IAGP PMID:17287608

Disease: iridocyclitis
Acute or chronic inflammation of the iris and ciliary body characterized by exudates into the anterior chamber, discoloration of the iris, and constricted, sluggish pupil. Symptoms include radiating pain, photophobia, lacrimation, and interference with vision.
Identifier: DOID:9383
Synonyms: heterochromic cyclitides; heterochromic cyclitis; iridocyclitides; primary iridocyclitis
Parent terms: is a anterior uveitis; is a iris disease
